Organism: Dictyostelium discoideum
Source: Gene Ontology annotations
Aspect: molecular function
Evidence codes: IBA biological aspect of ancestor

Genes annotated directly (1):
- DDB_G0285233 (cwfJ family protein): enables, IBA

GO term: RNA lariat debranching enzyme activator activity
Binds to and increases the activity of an RNA lariat debranching enzyme.
Identifier: GO:0061632
Parent terms: is a ribonuclease activator activity
